Organism: Arabidopsis thaliana
Source: Gene Ontology annotations
Aspect: biological process
Evidence codes: IMP mutant phenotype

Genes annotated directly (1):
- HYL1 (dsRNA-binding domain-like superfamily protein): involved in, IMP PMID:16428603; IMP PMID:17337628

Further genes annotated to more specific terms (2):
AT2G30350, SDN1

GO term: pre-miRNA processing
A process involved in the conversion of a pre-microRNA transcript into a mature microRNA molecule.
Identifier: GO:0031054
Synonyms: pre-microRNA processing
Parent terms: is a miRNA processing
Child terms with annotated genes: pre-miRNA 3'-end processing (2)
